transmembrane transporter activity
Canis lupus familiaris, Gene Ontology annotations

Enables the transfer of a substance, usually a specific substance or a group of related substances, from one side of a membrane to the other.

Identifier: GO:0022857
Parent terms: is a transporter activity
Child terms with annotated genes: amine transmembrane transporter activity (6); neurotransmitter transmembrane transporter activity (15); water transmembrane transporter activity (14); monoatomic ion transmembrane transporter activity (716); molybdate ion transmembrane transporter activity (1); bicarbonate transmembrane transporter activity (30); nitrate transmembrane transporter activity (1); carbohydrate transmembrane transporter activity (33); polyol transmembrane transporter activity (10); amino acid transmembrane transporter activity (105); polyamine transmembrane transporter activity (10); urea transmembrane transporter activity (7); nucleobase transmembrane transporter activity (6); choline transmembrane transporter activity (11); heme transmembrane transporter activity (6); efflux transmembrane transporter activity (12); organophosphate ester transmembrane transporter activity (46); quaternary ammonium group transmembrane transporter activity (11); alcohol transmembrane transporter activity (6); nucleobase-containing compound transmembrane transporter activity (51); oxidative phosphorylation uncoupler activity (4); toxin transmembrane transporter activity (5); passive transmembrane transporter activity (500); active transmembrane transporter activity (350); macromolecule transmembrane transporter activity (27); nitric oxide transmembrane transporter activity (1); carbon dioxide transmembrane transporter activity (4); oligopeptide transmembrane transporter activity (14); xenobiotic transmembrane transporter activity (25); carboxylic acid transmembrane transporter activity (157); modified amino acid transmembrane transporter activity (17); vitamin transmembrane transporter activity (26); lipid transmembrane transporter activity (41); acetate ester transmembrane transporter activity (3); azole transmembrane transporter activity (12); carbohydrate derivative transmembrane transporter activity (46); sulfur compound transmembrane transporter activity (50); salt transmembrane transporter activity (5); peptide transmembrane transporter activity (5)
Aspect: molecular function
Further genes annotated only to more specific terms: 854
Evidence codes: IBA biological aspect of ancestor; IEA electronic annotation; ISS sequence or structural similarity

Genes annotated directly (1):
- AQP1 (aquaporin 1): enables, ISS; IEA

Genes annotated directly: enables, IEA (186):
A0A8I3MH63, A0A8I3NC10, A0A8I3NVZ4, A0A8I3P3R2, A0A8I3P4N5, A0A8I3S0H9, ABCB9, ABCC1, ABCC11, ABCC13, ABCC2, ABCC3, ABCC6, ABCC9, CNNM1, CNNM2, CNNM4, DISP1, DISP2, FLVCR1, FLVCR2, GJA1, LOC100683471, LOC100686261, LOC100686518,
LOC100686848, LOC100687078, LOC119866314, LOC119866315, LOC119866316, LOC119866415, LOC119866851, LOC482707, LOC482987, LOC486765, LOC489640, LOC607647, MFSD1, MFSD8, RALBP1, SFXN5, SLC12A1, SLC12A2, SLC12A3, SLC12A4, SLC12A5, SLC12A6, SLC12A7, SLC12A9, SLC13A1,
SLC13A2, SLC13A3, SLC13A5, SLC15A1, SLC15A2, SLC15A4, SLC16A11, SLC16A12, SLC16A13, SLC16A14, SLC16A2, SLC16A3, SLC16A4, SLC16A5, SLC16A6, SLC16A7, SLC16A8, SLC16A9, SLC17A3, SLC17A5, SLC17A6, SLC17A7, SLC17A8, SLC17A9, SLC18A1,
SLC18A2, SLC18A3, SLC18B1, SLC22A12, SLC22A16, SLC22A31, SLC22A5, SLC22A6, SLC23A1, SLC23A2, SLC25A12, SLC25A13, SLC25A15, SLC25A18, SLC25A2, SLC25A20, SLC25A22, SLC25A29, SLC25A45, SLC25A48, SLC29A3, SLC29A4, SLC2A1, SLC2A10, SLC2A11,
SLC2A12, SLC2A13, SLC2A2, SLC2A3, SLC2A4, SLC2A8, SLC2A9, SLC33A2, SLC35B1, SLC35B2, SLC35B3, SLC35B4, SLC35F1, SLC35F2, SLC35F6, SLC37A1, SLC37A2, SLC37A3, SLC37A4, SLC41A1, SLC41A2, SLC41A3, SLC43A1, SLC43A2, SLC43A3,
SLC44A1, SLC44A4, SLC45A1, SLC45A3, SLC45A4, SLC47A1, SLC49A3, SLC4A1, SLC4A10, SLC4A11, SLC4A2, SLC4A3, SLC4A4, SLC4A5, SLC4A7, SLC4A8, SLC4A9, SLC51B, SLC5A1, SLC5A10, SLC5A11, SLC5A12, SLC5A2, SLC5A3, SLC5A5,
SLC5A6, SLC5A7, SLC5A8, SLC60A2, SLC67A1, SLC71A1, SLC75A1, SLC7A1, SLC7A10, SLC7A11, SLC7A14, SLC7A2, SLC7A4, SLC7A5, SLC7A6, SLC7A7, SLC7A8, SLC7A9, SLCO1A2, SLCO1B2, SLCO1C1, SLCO2A1, SLCO3A1, SLCO4A1, SLCO4C1,
SLCO5A1, SPNS1, SPNS2, SV2A, SV2B, SV2C, SVOP, SVOPL, TIMM23, TRPA1, UCP1

Genes annotated directly: enables, IEA; IBA (29):
LOC476047 LOC612036 LOC612044 SLC13A4 SLC15A5 SLC16A10 SLC17A1 SLC22A1 SLC22A10 SLC22A11 SLC22A13 SLC22A14 SLC22A15 SLC22A17 SLC22A2 SLC22A23 SLC22A3 SLC22A8 SLC2A6 SLC44A2 SLC44A3 SLC44A5 SLC46A1 SLC46A2 SLC46A3
SLC5A4 SLC5A9 SLC67A2 SLC71A2

Genes annotated directly: enables, IBA; IEA (10):
A0A8I3PP02 CNNM3 SFXN1 SFXN2 SFXN3 SFXN4 SLC17A4 SLC25A47 SLC47A2 SLC51A

Genes annotated directly: enables, IBA (9):
TMEM184C, ALDH3A2, SLC25A11, SLC25A43, SLC35A4, TMEM184A, SLC25A30, LETM2, SLC25A27
